Organism: Homo sapiens
Source: DSigDB
Evidence: PubChem bioassay activity

Targets (4):
- PPARG (peroxisome proliferator activated receptor gamma): Potency 30.9485 uM
- PPARD (peroxisome proliferator activated receptor delta): Ratio Potency (uM) 53.6457 uM
- AR (androgen receptor): Ratio Potency (uM) 25.8743 uM
- TSHR (thyroid stimulating hormone receptor): Potency 31.6228 uM

Compound: Decanoic acid
